Organism: Homo sapiens
Source: Harmonizome dataset GeneRIF Biological Term Annotations
Set type: biological term
Association: gene-biological term associations from literature-supported statements describing functions of genes
Measurement: association by literature curation

Genes (8):
- APOA1 (apolipoprotein A1)
- APOC2 (apolipoprotein C2)
- CSN2 (casein beta)
- CYCS (cytochrome c, somatic)
- DAB2 (DAB adaptor protein 2)
- EEA1 (early endosome antigen 1)
- JAG1 (jagged canonical Notch ligand 1)
- VDAC2 (voltage dependent anion channel 2)

Gene set: micelle
